Organism: Mus musculus
Source: Alliance of Genome Resources disease annotations
Evidence codes: IEA electronic annotation

Associated genes (1):
- Mypn (myopalladin): implicated via orthology, IEA based on MYPN (Hsa)

Disease: dilated cardiomyopathy 1KK
A dilated cardiomyopathy that has material basis in mutation in the MYPN gene on chromosome 10q21.
Identifier: DOID:0110445
Synonyms: CMD1KK
Parent terms: is a autosomal dominant disease; is a dilated cardiomyopathy
